steryl-beta-glucosidase activity (GO:0050295)
Mus musculus, miEAA, GO Annotations indirect mature

microRNAs (3):
mmu-miR-15a-5p, mmu-miR-24-3p, mmu-let-7b-5p
